Organism: Homo sapiens
Source: Gene Ontology annotations
Aspect: biological process
Evidence codes: IDA direct assay; IEA electronic annotation; ISS sequence or structural similarity

Genes annotated directly (2):
- GDF3 (growth differentiation factor 3): involved in, IDA PMID:18823971
- DLL1 (delta like canonical Notch ligand 1): involved in, ISS; IEA

Further genes annotated to more specific terms (8):
SRSF6 REG3G REG3A HOXA7 SHOC2 OVOL2 EXTL3 KRT15

GO term: negative regulation of epidermal cell differentiation
Any process that stops, prevents, or reduces the frequency, rate or extent of epidermal cell differentiation.
Identifier: GO:0045605
Synonyms: down regulation of epidermal cell differentiation; down-regulation of epidermal cell differentiation; downregulation of epidermal cell differentiation
Parent terms: is a negative regulation of epithelial cell differentiation; is a regulation of epidermal cell differentiation; is a negative regulation of epidermis development
Regulates: negatively regulates epidermal cell differentiation
Child terms with annotated genes: negative regulation of keratinocyte differentiation (8)
